# MP_ABNORMAL_MAMMARY_GLAND_EPITHELIUM_PHYSIOLOGY

Organism: Mus musculus
Source: MSigDB 2026.2.Mm, Mammalian Phenotype Ontology

any functional anomaly of the mammary gland epithelium which is normally enveloped by a basement membrane, embedded into fatty connective tissue stroma, and organized as a bilayer, with an inner luminal layer of secretory epithelial cells, and an outer basal layer; each cell layer expresses specific molecular markers; luminal epithelial cells are characterized by the expression of the receptors for systemic hormones, i.e. estrogens, progesterone and prolactin, whereas basal cells (aka myoepithelial cells) express smooth muscle contractile proteins; in functionally differentiated mammary gland, during lactation, luminal cells produce milk, whereas myoepithelial cells are contractile and serve for milk expulsion

Members (23):
- Agap2 (ArfGAP with GTPase domain, ankyrin repeat and PH domain 2)
- Bhlha15 (basic helix-loop-helix family, member a15)
- Brca1 (breast cancer 1, early onset)
- Ccne1 (cyclin E1)
- Cebpb (CCAAT/enhancer binding protein beta)
- Cebpd (CCAAT/enhancer binding protein delta)
- Cuzd1 (CUB and zona pellucida-like domains 1)
- Ddr1 (discoidin domain receptor family, member 1)
- Dgat1 (diacylglycerol O-acyltransferase 1)
- Gt(ROSA)26Sor (gene trap ROSA 26, Philippe Soriano)
- Igfbp7 (insulin-like growth factor binding protein 7)
- Med1 (mediator complex subunit 1)
- Mir193b (microRNA 193b)
- Mrtfa (myocardin related transcription factor A)
- Neat1 (nuclear paraspeckle assembly transcript 1 (non-protein coding))
- Oas2 (2'-5' oligoadenylate synthetase 2)
- Pgr (progesterone receptor)
- Pygo2 (pygopus 2)
- Robo1 (roundabout guidance receptor 1)
- Slc30a2 (solute carrier family 30 (zinc transporter), member 2)
- Sprn (shadow of prion protein)
- Stat5a (signal transducer and activator of transcription 5A)
- Stat6 (signal transducer and activator of transcription 6)

Exact source: MP:0010172
